Organism: Drosophila melanogaster
Source: Alliance of Genome Resources disease annotations
Evidence codes: IEA electronic annotation

Associated genes (110):
- ItgaPS4 (Integrin alphaPS4 subunit): implicated via orthology, IEA based on ITGA2 (Hsa)
- Spn28Db (Serpin 28Db): implicated via orthology, IEA based on AGT (Hsa)
- Ance-3 (Ance-3): marker via orthology, IEA based on ACE (Hsa) | implicated via orthology, IEA based on ACE (Hsa); IEA based on ACE (Hsa), ACE2 (Hsa)
- Argp (Arginine phosphatase): implicated via orthology, IEA based on ACP1 (Hsa)
- Ance (Angiotensin converting enzyme): implicated via orthology, IEA based on ACE (Hsa)
- Atg7 (Autophagy-related 7): marker via orthology, IEA based on Atg7 (Rno)
- Decay (Death executioner caspase related to Apopain/Yama): marker via orthology, IEA based on Casp3 (Rno)
- Delta (delta): marker via orthology, IEA based on DLL4 (Hsa)
- Eglp1 (Entomoglyceroporin 1): implicated via orthology, IEA based on Aqp4 (Rno)
- Su(var)3-3 (Suppressor of variegation 3-3): marker via orthology, IEA based on KDM1A (Hsa), Kdm1a (Rno)
- sima (similar): marker via orthology, IEA based on HIF1A (Hsa) | implicated via orthology, IEA based on Hif1a (Rno)
- CG41520 (uncharacterized protein): implicated via orthology, IEA based on ANGPT1 (Hsa)
- Spn28Da (Serpin 28Da): marker via orthology, IEA based on Serpinf1 (Rno) | implicated via orthology, IEA based on AGT (Hsa), Agt (Rno)
- GstT3 (Glutathione S transferase T3): implicated via orthology, IEA based on GSTT1 (Hsa)
- Akr1B (Aldo-keto reductase 1B): implicated via orthology, IEA based on AKR1B1 (Hsa), Akr1b1 (Rno); IEA based on AKR1B1 (Hsa) | marker via orthology, IEA based on Akr1b1 (Rno)
- Drice (Death related ICE-like caspase): marker via orthology, IEA based on Casp3 (Rno)
- CG11779 (uncharacterized protein): marker via orthology, IEA based on Timm44 (Rno)
- Eglp3 (Entomoglyceroporin 3): implicated via orthology, IEA based on Aqp4 (Rno)
- scb (scab): implicated via orthology, IEA based on ITGA2 (Hsa)
- Spn88Eb (Serpin 88Eb): marker via orthology, IEA based on Serpinf1 (Rno) | implicated via orthology, IEA based on AGT (Hsa), Agt (Rno)
- Spn27A (Serpin 27A): implicated via orthology, IEA based on AGT (Hsa), Agt (Rno) | marker via orthology, IEA based on Serpinf1 (Rno)
- Nos (Nitric oxide synthase): implicated via orthology, IEA based on NOS3 (Hsa); IEA based on NOS3 (Hsa), Nos3 (Rno) | marker via orthology, IEA based on Nos1 (Rno), Nos3 (Rno)
- Fuca (alpha-L-fucosidase): marker via orthology, IEA based on Fuca1 (Rno)
- XRCC1 (XRCC1): implicated via orthology, IEA based on XRCC1 (Hsa)
- Pvr (PDGF- and VEGF-receptor related): marker via orthology, IEA based on Flt1 (Rno) | implicated via orthology, IEA based on FLT1 (Hsa)
- Spn47C (Serpin 47C): marker via orthology, IEA based on Serpinf1 (Rno) | implicated via orthology, IEA based on AGT (Hsa), Agt (Rno)
- Cat (Catalase): marker via orthology, IEA based on Cat (Rno)
- Ccn (Ccn): marker via orthology, IEA based on Ccn2 (Rno)
- Hr96 (Hormone receptor-like in 96): implicated via orthology, IEA based on VDR (Hsa)
- Atg6 (Autophagy-related 6): marker via orthology, IEA based on Becn1 (Rno)
- GstT4 (Glutathione S transferase T4): implicated via orthology, IEA based on GSTT1 (Hsa)
- Ance-4 (Ance-4): implicated via orthology, IEA based on ACE (Hsa)
- GstT2 (Glutathione S transferase T2): implicated via orthology, IEA based on GSTT1 (Hsa)
- CG6550 (uncharacterized protein): implicated via orthology, IEA based on CDKAL1 (Hsa)
- Irp-1A (Iron regulatory protein 1A): implicated via orthology, IEA based on Ireb2 (Rno)
- Ntf-2 (Nuclear transport factor-2): marker via orthology, IEA based on NUTF2 (Hsa) | implicated via orthology, IEA based on Nutf2 (Rno)
- CG17636 (uncharacterized protein): marker via orthology, IEA based on GGT1 (Hsa)
- SAK (Sak kinase): marker via orthology, IEA based on Plk4 (Rno)
- Spn28Dc (Serpin 28Dc): implicated via orthology, IEA based on SERPINE1 (Hsa)
- Akt (Akt kinase): marker via orthology, IEA based on Akt1 (Rno)
- Gapdh1 (Glyceraldehyde 3 phosphate dehydrogenase 1): marker via orthology, IEA based on Gapdh (Rno)
- Irk3 (Inwardly rectifying potassium channel 3): implicated via orthology, IEA based on Kcnj10 (Rno)
- Ance-2 (Ance-2): implicated via orthology, IEA based on ACE (Hsa)
- CG4829 (uncharacterized protein): marker via orthology, IEA based on GGT1 (Hsa)
- Spn53F (Serpin 53F): implicated via orthology, IEA based on AGT (Hsa), Agt (Rno) | marker via orthology, IEA based on Serpinf1 (Rno)
- GstT1 (Glutathione S transferase T1): implicated via orthology, IEA based on GSTT1 (Hsa)
- Egfr (Epidermal growth factor receptor): marker via orthology, IEA based on EGFR (Hsa)
- Spn55B (Serpin 55B): implicated via orthology, IEA based on AGT (Hsa), Agt (Rno) | marker via orthology, IEA based on Serpinf1 (Rno)
- CG14297 (uncharacterized protein): implicated via orthology, IEA based on ACP1 (Hsa)
- Octbeta2R (Octopamine beta2 receptor): implicated via orthology, IEA based on ADRB3 (Hsa)
- fw (furrowed): marker via orthology, IEA based on APOH (Hsa)
- Spn75F (Serpin 75F): marker via orthology, IEA based on SERPINA4 (Hsa)
- CG7560 (uncharacterized protein): implicated via orthology, IEA based on MTHFR (Hsa)
- Marf (Mitochondrial assembly regulatory factor): marker via orthology, IEA based on Mfn2 (Rno)
- Sod1 (Superoxide dismutase 1): implicated via orthology, IEA based on SOD1 (Hsa)
- Ntf-2r (Nuclear transport factor-2-related): marker via orthology, IEA based on NUTF2 (Hsa) | implicated via orthology, IEA based on Nutf2 (Rno)
- Ras85D (Ras oncogene at 85D): implicated via orthology, IEA based on Hras (Rno)
- Sod3 (Superoxide dismutase 3): implicated via orthology, IEA based on SOD1 (Hsa)
- Gapdh2 (Glyceraldehyde 3 phosphate dehydrogenase 2): marker via orthology, IEA based on Gapdh (Rno)
- CatB (Catalase B): marker via orthology, IEA based on Cat (Rno)
- Spn28F (Serpin 28F): implicated via orthology, IEA based on AGT (Hsa), Agt (Rno) | marker via orthology, IEA based on Serpinf1 (Rno)
- Pten (Phosphatase and tensin homolog): marker via orthology, IEA based on Pten (Rno)
- Spn88Ea (Serpin 88Ea): marker via orthology, IEA based on Serpinf1 (Rno) | implicated via orthology, IEA based on AGT (Hsa), Agt (Rno)
- robo1 (roundabout 1): marker via orthology, IEA based on Robo1 (Rno)
- Spn42Dd (Serpin 42Dd): implicated via orthology, IEA based on AGT (Hsa), Agt (Rno) | marker via orthology, IEA based on Serpinf1 (Rno)
- Elo68beta (Elongase 68beta): marker via orthology, IEA based on Elovl4 (Rno)
- Eglp4 (Entomoglyceroporin 4): implicated via orthology, IEA based on Aqp4 (Rno)
- Spn38F (Serpin 38F): implicated via orthology, IEA based on AGT (Hsa), Agt (Rno) | marker via orthology, IEA based on Serpinf1 (Rno)
- if (inflated): implicated via orthology, IEA based on Itga4 (Rno)
- wfs1 (wolfram syndrome 1): implicated via orthology, IEA based on WFS1 (Hsa)
- Tl (Toll): implicated via orthology, IEA based on TLR4 (Hsa)
- robo3 (roundabout 3): marker via orthology, IEA based on Robo1 (Rno)
- Tehao (tehao): implicated via orthology, IEA based on TLR4 (Hsa)
- Octbeta3R (Octopamine beta3 receptor): implicated via orthology, IEA based on ADRB3 (Hsa)
- Vps26 (Vacuolar protein sorting 26): implicated via orthology, IEA based on VPS26A (Hsa)
- srl (spargel): marker via orthology, IEA based on Ppargc1a (Rno)
- Gs1 (Glutamine synthetase 1): marker via orthology, IEA based on Glul (Rno)
- Gs2 (Glutamine synthetase 2): marker via orthology, IEA based on Glul (Rno)
- Spn43Aa (Serpin 43Aa): marker via orthology, IEA based on Serpinf1 (Rno) | implicated via orthology, IEA based on AGT (Hsa), Agt (Rno)
- InR (Insulin-like receptor): marker via orthology, IEA based on Igf1r (Rno) | implicated via orthology, IEA based on Insr (Mmu)
- Drip (drip): implicated via orthology, IEA based on Aqp4 (Rno)
- CG14877 (uncharacterized protein): marker via orthology, IEA based on Npr3 (Rno)
- Octbeta1R (Octopamine beta1 receptor): implicated via orthology, IEA based on ADRB3 (Hsa)
- primo-1 (primo-1): implicated via orthology, IEA based on ACP1 (Hsa)
- fzo (fuzzy onions): marker via orthology, IEA based on Mfn2 (Rno)
- Keap1 (Keap1): marker via orthology, IEA based on Keap1 (Rno)
- Tg (Transglutaminase): marker via orthology, IEA based on F13A1 (Hsa)
- cnc (cap-n-collar): implicated via orthology, IEA based on Nfe2l2 (Rno)
- CG43366 (uncharacterized protein): marker via orthology, IEA based on SERPINF1 (Hsa)
- Acer (Angiotensin-converting enzyme-related): implicated via orthology, IEA based on ACE (Hsa), ACE2 (Hsa); IEA based on ACE (Hsa) | marker via orthology, IEA based on ACE (Hsa)
- Glo1 (Glyoxalase 1): implicated via orthology, IEA based on GLO1 (Hsa)
- Spn28B (Serpin 28B): implicated via orthology, IEA based on AGT (Hsa), Agt (Rno) | marker via orthology, IEA based on Serpinf1 (Rno)
- Dcp-1 (Death caspase-1): marker via orthology, IEA based on Casp3 (Rno)
- Eglp2 (Entomoglyceroporin 2): implicated via orthology, IEA based on Aqp4 (Rno)
- mys (myospheroid): marker via orthology, IEA based on ITGB3 (Hsa)
- nej (nejire): implicated via orthology, IEA based on Ep300 (Rno)
- nec (necrotic): implicated via orthology, IEA based on AGT (Hsa), Agt (Rno) | marker via orthology, IEA based on Serpinf1 (Rno)
- Elo68alpha (Elongase 68alpha): marker via orthology, IEA based on Elovl4 (Rno)
- Hasp (Hig-anchoring scaffold protein): marker via orthology, IEA based on APOH (Hsa)
- sli (slit): marker via orthology, IEA based on Slit2 (Rno)
- Irp-1B (Iron regulatory protein 1B): implicated via orthology, IEA based on Ireb2 (Rno)
- primo-2 (primo-2): implicated via orthology, IEA based on ACP1 (Hsa)
- Spn31A (Serpin 31A): implicated via orthology, IEA based on AGT (Hsa), Agt (Rno) | marker via orthology, IEA based on Serpinf1 (Rno)
- Spn42Dc (Serpin 42Dc): marker via orthology, IEA based on Serpinf1 (Rno) | implicated via orthology, IEA based on Agt (Rno)
- Aldh-III (Aldehyde dehydrogenase type III): implicated via orthology, IEA based on aldh3b1 (Dre)
- CG1492 (uncharacterized protein): marker via orthology, IEA based on GGT1 (Hsa)
- Ance-5 (Ance-5): implicated via orthology, IEA based on ACE (Hsa)
- CG9010 (uncharacterized protein): marker via orthology, IEA based on Gapdh (Rno)
- Spn85F (Serpin 85F): marker via orthology, IEA based on SERPINF1 (Hsa)
- Sgf29 (SAGA-associated factor 29kDa): implicated via orthology, IEA based on SGF29 (Hsa)

Further genes annotated to more specific terms (7):
B52 Mcr scf Ptp61F Pvf1 coro CG14073

Disease: diabetic retinopathy
Disease of the RETINA as a complication of DIABETES MELLITUS. It is characterized by the progressive microvascular complications, such as ANEURYSM, interretinal EDEMA, and intraocular PATHOLOGIC NEOVASCULARIZATION.
Identifier: DOID:8947
Synonyms: diabetic retinopathies; retinal abnormality - diabetes-related
Parent terms: is a diabetic angiopathy; is a retinal vascular disease
Child terms with annotated genes: proliferative diabetic retinopathy (15); background diabetic retinopathy (5)
